GO term: cytoskeletal adaptor activity
Species: Candida albicans SC5314
Database: Gene Ontology annotations
Description: The binding activity of a protein that brings together a cytoskeletal protein (either a microtubule or actin filament, spindle pole body, or protein directly bound to them) and one or more other molecules, permitting them to function in a coordinated way.
Identifier: GO:0008093
Parent terms: is a protein-macromolecule adaptor activity
Child terms with annotated genes: cytoskeletal protein-membrane anchor activity (4); spindle pole body anchor activity (2)
Aspect: molecular function
Evidence codes: IEA electronic annotation

Genes annotated directly (1):
- CAALFM_C111250WA (microtubule-binding protein): enables, IEA

Further genes annotated to more specific terms (6):
- BZZ1 (Bzz1p)
- CAALFM_C407080CA (uncharacterized protein)
- CAALFM_C600560WA (uncharacterized protein)
- CAALFM_CR07220CA (uncharacterized protein)
- HOF1 (formin-binding protein)
- MZT1
